Relations of Homo sapiens ATG4C in curated interaction databases, through Pathway Commons

ATG4C interacts with ALS2 (BioGRID) [PMID 33961781]; ARF6 (BioGRID) [PMID 34079125]; ATG4D (BioGRID) [PMID 33961781]; CFTR (IntAct) [PMID 36012204]; CLCN6 (BioGRID) [PMID 33961781]; GABARAP (BioGRID) [PMID 28287329]; GABARAPL1 (BioGRID) [PMID 33961781]; GABARAPL2 (IntAct) [PMID 37219487]; GSTA2 (IntAct/BioGRID) [PMID 28514442, 33961781]; HNF1A (BIND) [PMID 14988562]; HNF4A (BIND) [PMID 14988562]; HTT (IntAct) [PMID 32814053]; KCNK3 (IntAct) [PMID 36012204]; KLHL22 (IntAct/BioGRID) [PMID 28514442, 33961781]; LAMP2 (BioGRID) [PMID 34079125]; LAMP3 (BioGRID) [PMID 34079125]; LAMTOR1 (BioGRID) [PMID 34079125]; MAP1LC3A (IntAct) [PMID 37219487]; MAP1LC3B (IntAct/BioGRID) [PMID 28287329, 37219487]; NARS2 (BioGRID) [PMID 33961781]; PIP4K2A (BioGRID) [PMID 33961781]; PIP4K2B (BioGRID) [PMID 33961781]; PIP4K2C (BioGRID) [PMID 33961781]; PLXDC2 (BioGRID) [PMID 33961781]; PRKDC (IntAct/BioGRID) [PMID 20562859].
ATG4C interacts with PSMC1 (IntAct/BioGRID) [PMID 20562859]; PSMC2 (IntAct/BioGRID) [PMID 20562859]; PSMC4 (IntAct/BioGRID) [PMID 20562859]; PSMC5 (IntAct/BioGRID) [PMID 20562859]; PSMD2 (IntAct/BioGRID) [PMID 20562859]; RAB3IL1 (IntAct/BioGRID) [PMID 26186194, 28514442, 33961781]; SMC1A (IntAct/BioGRID) [PMID 20562859]; SMG9 (BioGRID) [PMID 33961781]; SPAG9 (BioGRID) [PMID 33961781]; SPTLC1 (IntAct/BioGRID) [PMID 20562859]; SQSTM1 (IntAct) [PMID 37219487]; TOR1AIP1 (BioGRID) [PMID 33961781]; TRAF7 (BioGRID) [PMID 33961781]; TUBGCP5 (BioGRID) [PMID 33961781]; USP11 (IntAct/BioGRID) [PMID 20562859]; VPS33A (BioGRID) [PMID 29778605]; VPS33B (BioGRID) [PMID 29778605]; WAPL (BioGRID) [PMID 33961781]; WASL (IntAct/BioGRID) [PMID 28514442, 33961781]; ZHX1-C8orf76 (BioGRID) [PMID 33961781].